Kinase: SGK1 (serum/glucocorticoid regulated kinase 1)
Species: Homo sapiens
Database: KEA3, PIPs library
Content: binding partners predicted by PIPs

Interacting proteins (54):
- CYTH1 (cytohesin 1)
- IRS2 (insulin receptor substrate 2)
- CDHR5 (cadherin related family member 5)
- RAVER1 (ribonucleoprotein, PTB binding 1)
- CORO1C (coronin 1C)
- PDPK1 (3-phosphoinositide dependent protein kinase 1)
- MAP2K2 (mitogen-activated protein kinase kinase 2)
- NEK8 (NIMA related kinase 8)
- NUP153 (nucleoporin 153)
- EVL (Enah/Vasp-like)
- EXOC2 (exocyst complex component 2)
- CALM2 (calmodulin 2)
- AKAP8L (A-kinase anchoring protein 8 like)
- RCC1 (regulator of chromosome condensation 1)
- SGK2 (serum/glucocorticoid regulated kinase 2)
- RANBP3 (RAN binding protein 3)
- DBN1 (drebrin 1)
- HSP90AA1 (heat shock protein 90 alpha family class A member 1)
- EIF4G2 (eukaryotic translation initiation factor 4 gamma 2)
- XPO1 (exportin 1)
- PSMC1 (proteasome 26S subunit, ATPase 1)
- YWHAH (tyrosine 3-monooxygenase/tryptophan 5-monooxygenase activation protein eta)
- DOK5 (docking protein 5)
- MAP2K1 (mitogen-activated protein kinase kinase 1)
- GSK3A (glycogen synthase kinase 3 alpha)
- LCP1 (lymphocyte cytosolic protein 1)
- EIF2S2 (eukaryotic translation initiation factor 2 subunit beta)
- MTOR (mechanistic target of rapamycin kinase)
- WDHD1 (WD repeat and HMG-box DNA binding protein 1)
- MAPK3 (mitogen-activated protein kinase 3)
- CD2AP (CD2 associated protein)
- TRIM39 (tripartite motif containing 39)
- RPS6KB2 (ribosomal protein S6 kinase B2)
- CCNT2 (cyclin T2)
- BRAF (B-Raf proto-oncogene, serine/threonine kinase)
- CTTN (cortactin)
- CAMK1 (calcium/calmodulin dependent protein kinase I)
- NHERF2 (NHERF family PDZ scaffold protein 2)
- MAPK1 (mitogen-activated protein kinase 1)
- PRKACA (protein kinase cAMP-activated catalytic subunit alpha)
- ARNT (aryl hydrocarbon receptor nuclear translocator)
- ILK (integrin linked kinase)
- ACTN4 (actinin alpha 4)
- SGK3 (serum/glucocorticoid regulated kinase family member 3)
- ENO2 (enolase 2)
- PKN2 (protein kinase N2)
- PRKCB (protein kinase C beta)
- EIF3G (eukaryotic translation initiation factor 3 subunit G)
- EIF3E (eukaryotic translation initiation factor 3 subunit E)
- FSHB (follicle stimulating hormone subunit beta)
- YWHAQ (tyrosine 3-monooxygenase/tryptophan 5-monooxygenase activation protein theta)
- RANBP1 (RAN binding protein 1)
- HNRNPK (heterogeneous nuclear ribonucleoprotein K)
- PRKCE (protein kinase C epsilon)
